Organism: Mus musculus
Source: miEAA, GO Annotations indirect mature

microRNAs (17):
- mmu-miR-1193-5p
- mmu-miR-132-3p
- mmu-miR-15a-5p
- mmu-miR-1839-5p
- mmu-miR-1967
- mmu-miR-212-3p
- mmu-miR-298-5p
- mmu-miR-329-3p
- mmu-miR-362-3p
- mmu-miR-379-5p
- mmu-miR-466f-3p
- mmu-miR-466i-3p
- mmu-miR-467f
- mmu-miR-582-5p
- mmu-miR-669f-3p
- mmu-miR-709
- mmu-miR-804

microRNA set: transition metal ion transport (GO:0000041)
